Organism: Homo sapiens
Source: DisGeNET, all sources
Class: Disease or Syndrome

Score 0.3 or more (1):
- SLC29A3 (solute carrier family 29 member 3)

Score below 0.1, mostly text-mined (5):
- S100A1 (S100 calcium binding protein A1)
- S100B (S100 calcium binding protein B)
- CD68 (CD68 molecule)
- TNF (tumor necrosis factor)
- WT1 (WT1 transcription factor)

Disease: Histiocytosis with joint contractures and sensorineural deafness
UMLS: C1864445
